Organism: Homo sapiens
Source: KEA3, PhosphoNetworks.rawKSI library
Content: substrates found on protein microarrays (PhosphoNetworks)

Substrates (23):
ASAP3, BMX, CBFB, CSRP3, CTTN, HINT2, MDM4, MYF6, NIPBL, NSUN4, PAXBP1, PITX2, PLK1, POU2F1, PRKACB, PRKCD, RPA2, SMAD4, TOE1, TSC22D4, ZAP70, ZDHHC11, ZNF300

Kinase: PDK3 (pyruvate dehydrogenase kinase 3)
